# dilated cardiomyopathy 3C

Organism: Homo sapiens
Source: Alliance of Genome Resources disease annotations
Evidence codes: IAGP association of genotype and phenotype

A dilated cardiomyopathy that is characterized by severe arrhythmogenic dilated cardiomyopathy (DCM) with onset as young as the teen years but usually in the third to fifth decades of life and that has material basis in mutation in the gene encoding emerin (EMD) on chromosome Xq28.

Associated genes (1):
- EMD (emerin): implicated, IAGP

Identifier: DOID:0051073
Synonyms: CMD3C
Parent terms: is a X-linked monogenic disease; is a dilated cardiomyopathy
